Organism: Mus musculus
Source: miEAA, GO Annotations indirect mature

microRNAs (3):
- mmu-miR-1264-3p
- mmu-miR-181a-5p
- mmu-miR-425-5p

microRNA set: inositol heptakisphosphate kinase activity (GO:0000829)
